Organism: Homo sapiens
Source: Harmonizome dataset Pathway Commons Protein-Protein Interactions
Set type: interacting protein
Association: protein-protein associations from low-throughput or high-throughput protein-protein interaction data
Measurement: association by data aggregation

Genes (2331):
SAFB DDX23 NDC80 RPS7 SRPK1 NACA STAU1 AAK1 CWF19L1 UBR4 CCT8 H2BC9 TCOF1 ZC3H15 U2AF1 MSH2 HIRA ZNF638 PRPF31 RAMAC TRA2A PPP3CB RPS5 RPS3 CLIC1
ADD1 H1-0 PRKCI ASCC3 ESCO2 SNRNP70 SNAP29 PABPC4 DBN1 STOML2 H2AC12 PDHA1 ACTR2 SUZ12 CAD LAMA5 FKBP10 MSI2 CWC15 AGO2 ACACA SERPINB3 KHDRBS2 EIF2AK2 NUSAP1
MAP2K2 SMC1A RAN DHCR24 JAK1 CTCF ALDOA SND1 METTL16 KRT9 TAB3 TPM4 EP300 GSDME LMO7 CALM1 PPP1CC METTL1 ASNS NARS1 RPS18 SYNCRIP RBM22 NOC2L PRCC
ITGB1 SRPK3 NELFCD ATRX TJP1 APEX1 MRPL41 CIZ1 CCDC9 PDIA6 YWHAG PUS7L RPA2 USO1 SERBP1 PRKCZ PTMA NAA38 SART1 CELF2 IMPDH2 NELFE MRPL55 RASSF1 LSM3
MRPL37 USP7 TRMT61B SNUPN TNFAIP2 PC MPO GRB7 ATP5F1C TRAPPC3 PARVB PRRC2C AAMP H2AZ2 EIF4G3 HNRNPA0 TSN SENP3 POLDIP3 DYNC1LI2 KLB GTF3C3 RNASEH1 GPC4 SRSF12
SAR1B CAT GFAP NUDC PSMA7 ZNF33B SACK1H EXOSC1 TJP2 MIDEAS RAD50 EIF5B CDC20 TOX4 ESF1 ITPK1 CDK2 MLKL TUBB CRNKL1 ZNF326 PCNT CAVIN3 PYM1 NISCH
NIF3L1 RBM12B RASSF5 DNAJC13 DPY30 TAOK1 COL17A1 H2AC25 RPL27 KRT6A SPR USP48 NFKB2 MRPL3 ALB CBX6 NUF2 LDLRAP1 SEC24A PSMA4 RPS26 ACIN1 MTR CLTC FHOD1
WDR5 DBT RALY TBK1 RNF2 FAM120A IL7R EEF1E1 PSIP1 MYH14 FERMT1 AGFG1 HLA-B CDC16 MTDH DOCK8 ATP5PB SCML2 ANXA2 APBB1IP TBL2 ADNP DAP3 TOP2B ASF1B
TRIM29 PSMA3 DDX27 DOCK1 HNRNPL RPL32 TANK DDX47 VCL ARGLU1 MYL6 RPS4X RBM19 MIF MCM2 POFUT1 H1-5 DGKZ CLASP1 STAB1 EMC1 AIFM1 DECR2 GUCY2F KRT14
HBA2 PSMD1 NXF1 GNAS ARPC3 CNOT9 ERP29 STIP1 ZRANB2 EPB41L2 WDR6 XRCC6 PPIH EIF3K LONP1 EXOSC3 PTBP3 FOXK2 DHX15 RSL1D1 RBM34 EHD1 TGM1 ATM RAB39A
TPR TXNDC5 KTN1 PSMA2 YBX1 RNF130 POLR2D TMOD3 KRT35 KRT16 LUZP2 PICALM LYZ CALML5 ATP5F1D NSUN2 KRT31 RHOB RDX GNL2 PRDX2 DNAJB11 H1-10 MTAP WRNIP1
CBX3 RRP1B SERPINH1 CHTF18 RPL35A SUPT5H SLC25A6 ACADM CAPN1 ABCF1 PHB2 SRSF3 MYO15B KARS1 TLN2 RPL27A USP39 MCM4 MARCKS DMAP1 COPA TMC1 TRRAP BYSL EXOC1
MAPK1 SLX9 EZR EIF3F DDR1 HUWE1 LDHA ERCC1 ALKBH7 BABAM1 GNB1 PEBP1 H2BC21 NOB1 BCL2L2-PABPN1 RAB15 GOLGA2 ERI1 AGL HSP90AB2P PABPC1 AP2S1 IPO9 NCKAP1 DHX57
SPRR2B EPPK1 VARS2 TUBA3E GNB2 TOR1A YTHDC2 NDUFS1 KRT73 CUL9 ORC2 GNB4 HSPA1L ITGB4 PTRH2 TRA2B GRB2 DYNC1H1 IGF2BP3 LAS1L H1-2 RPL34 GEMIN5 TKT RPL15
MBD3 ANXA11 NOP53 BMS1 NBR1 CAND1 PIK3R1 WDR11 CNOT1 RPTN JUP PFKL RPL35 DDB1 AFG3L2 GYS1 RRP1 FBXO22 CHD3 ZYX PGD ENO2 ULK2 H1-4 NSUN4
HSP90AA1 HERC2 MSH6 RBBP6 NSD2 SMURF2 CSTF3 EXOSC9 PNP SF3B5 SF3B3 ITSN2 TMEM160 PAK4 FLOT1 PARVA SLC27A2 PHB1 EEA1 PELP1 AGRN DDX1 SIK3 MRPS35 KRT76
TALDO1 ZBTB8B DDX56 PNN IFIT1B NDUFS3 NOP58 LARP4B GRWD1 UFL1 HIC2 RTRAF TSLIG3A NSF PRDX3 LANCL1 TYMS NELFA DYNC1LI1 DDX3X SNRPD2 NELFB STK10 NCOA5 FBL
NUDT16L1 PRPF39 ECPAS ARCN1 ALKBH5 LIG3 DNAJA1 ESR1 GCN1 IDS RPS12 SGSM2 PPA1 SCFD1 CYCS MEPCE PDIA4 CLPB BLM ERH SCAF1 VTA1 EEF1G RPL28 CNOT2
ASPH ICAM1 GVINP1 CNOT11 HSPA6 TRIM45 MRPL11 AHSA1 SPRR2D FAU C1QBP HYOU1 MAP2K3 PIK3CB ATP1A1 HSP90AB1 HNRNPH1 HSCB DYNC1I2 RPS9 GPS2 YWHAQ PCCB NEDD8 BPIFC
AP2A1 NSUN5 EIF4G2 TAF9 GPRC5A KPNA1 CPS1 DHX8 KCTD12 DNAAF4 MRPL28 TUBA1B ATP6V1G2 EIF5AL1 DDX54 NSRP1 RBM42 MAP7 GTF3C1 HLTF DLD SETD2 POLR3C ALDH3A2 SLC4A5
LGALS3BP ANXA1 YLPM1 STK3 PPP2R1A AP1B1 GABARAPL1 PRKAG1 SNAPC4 NEK9 ANP32A RPL7A BCAS2 COBLL1 MARS1 RNF17 PRPF3 FNIP1 OLA1 FARSB UBAP2L MDN1 RECQL PAIP2 CAMK2D
DCXR DHX38 WDR62 TPM3 PI4KA IMMT SNRNP27 GTPBP10 NUP205 FLG PPP2R1B IGF2BP2 SUMO1 ALDH1B1 ARRB1 ESYT2 MEMO1 TUBB6 PYCR1 DSC2 POFUT2 MTREX CPSF6 HNRNPC RTL9
FLII SOX15 KLHL12 GSK3B RPL13 TPI1 SNX3 PPM1B SAFB2 H3-3A SRSF8 RFC1 TRIP13 RBM39 CAPZB NFATC2IP UBE2O FKBP4 PAK1 GTF2E1 LSM14B QKI BUB3 ZC3HC1 SEPTIN11
MVP RPL37 DLAT UBE2Q1 COA6 SNW1 H2AC20 IQGAP1 ARPC4 ARAP1 H2AC6 ISY1 MED16 PCGF3 RAP1B TTN CHCHD2 LSM6 PCBD1 MAP1S ARF1 RAB10 TNK2 RPL7 IFIT1
HARS1 TOMM22 MAP1A RPP38 ACP1 RPS15 ERAL1 H2BC12L STAG2 MYBBP1A SUPV3L1 AFDN CASC3 SCAF4 HSPA8 H4C6 AHCY SSR4 CTSD ANKRD17 PSME3 YTHDF1 MTFMT ZNF346 MRPL9
AHNAK EIF2D ACTG2 KRI1 SEC24C YTHDF2 TIMM50 CAMKK2 DYNLL1 PTBP1 FLCN SON CKAP4 HSP90B1 KRT5 RPL26 CELF1 PRPF6 IARS2 RIBC2 VAT1 TFPI CAMK1D BLVRB SFI1
CHAF1A DDX3Y HSPD1 EEF1A1P5 PLOD3 SRP68 RBM12 LENG9 ENO3 CCNB1 ERLIN1 CSNK2B RPS4Y2 EIF2B4 GMPPA LAMP1 UNC45A PUM1 CHD1L HK2 TMED9 IQGAP2 HDAC5 SLIRP APOB
FXR2 IVNS1ABP CUL2 CLTCL1 RNF32-DT PTPN23 BUB1B ARHGEF2 RARS1 FBXO6 PRKAB1 RPL18 CDK1 GARS1 TSLIG3B KRT6C MAPK14 PCGF6 NUMA1 H2AC1 RBM27 ZNF787 FER SNX12 VPS13D
MYL12B MPHOSPH6 FGFBP1 RBM3 POLR2I CCDC88C PAK1IP1 MRPS16 ZNF512B RAD21 SRSF1 RRP12 H2BC3 WIZ PPP1R10 FLNA FERMT3 FYTTD1 CCNT1 SART3 DDX21 MIF4GD KDM1A TOP2A RNF149
SPATS2L CCDC59 CALD1 GSTP1 XPO1 HSPA9 KIFBP BCAP31 SLC25A3 TCERG1 SHC1 SEPTIN2 POLD3 CDK3 PSMA1 SRSF5 PPM1D GGH RIF1 TBC1D15 CNOT3 CPAP BID RAD18 CHMP2A
PSMB3 EIF3I XPO5 PAICS MTA2 HBG1 DIDO1 ATXN2L CPSF7 MRPL24 DAZAP1 PYGL NENF CFAP410 PFKM PDPK1 EXOC3 MCM3 DDX28 YTHDF3 PABPN1 NEFH UBTF CPSF3 MRPL27
CLINT1 CLTA SF3B4 PRPF40A IGKV1-5 UBA52 LAMB2 PUS7 WBP2 NF1 RPS24 NOP9 ELF2 RUVBL1 THAP1 MAPKAPK2 CAMK2G TSLIG3C RBBP5 KIF4A MATR3 KMT2D RPS13 AKAP1 FN1
DDX46 SPTBN1 UPF2 PELO PSMA5 PUS1 RACK1 NCBP1 SUB1 TAF15 SPEN PIK3R4 FANCI SEC23A RANBP1 TF SFN XRCC1 SRPX CNOT6L ENY2 LAMTOR3 DUS3L CAPG MCM6
ETF1 H2AC19 EDC4 NBPF8 CDK12 HSDL2 FCF1 RNPS1 HNRNPAB BCKDHA LRRC15 BASP1 ACO2 SOD2 CUL3 TUBB8 DOCK2 CPSF2 SYK ABT1 SPRR2G ESRP2 MTHFD1L DDX19B BZW2
KIFC1 LRWD1 NR2F6 HNRNPU AUH TTBK2 MRPL17 DIS3 HSD17B4 SERPINB2 FSCN1 KIF2C SNRPB2 RPL14 AKR7A2 DHCR7 ERO1A SLC25A31 CHTOP TMEM214 UTP18 MRPL50 UBE2S ARHGEF1 RPL3
RCC2 COXFA4 PSMC1 RTCB LGALS7B SDHA AQR MRPL1 CDC42 MRPL48 PPT2 FASTKD2 BPTF A1CF PSMD2 POLR2B RPL17 RPS6KA1 PSMB1 S100A8 KRT17 NIPSNAP1 HIP1 SNRPE LSG1
EPB41L1 HACD3 SPRR2A CBX8 ZC3H11A COPS3 ANAPC1 SERPINB12 PPP1R3A ACTBL2 MRPL22 CPSF1 RPL12 CEP350 SHROOM3 IGHG1 DSG4 S100A7 PRKAB2 DCUN1D1 KRT1 GPKOW ACAT1 TUBG1 SNRNP200
RPL21 KRT19 GSPT1 CTNND1 HERC5 BRD8 RANBP6 CNBP EPB41 RAC1 ATAD3A NCAPD3 STAG1 WDR45B ZC3HAV1 POP1 RPLP2 DDX17 TBKBP1 NIP7 H2AC4 NEDD4 IARS1 RPL7L1 HIP1R
HNRNPA1L2 CCDC180 ATG7 CSK MRPS5 SNRPF DLST TUBA1A TXN2 MRM1 ATP5PO ALDH7A1 LSM4 POLR2E SIK2 MTPN VPS35 GRSF1 HNRNPA2B1 ASF1A ZFR ENO1 KIF21A LSM1 KRT24
SLC25A5 YARS2 PLCD3 KRR1 VPS36 OAT GAR1 AP3B1 VTN PRKACA H2AX EHD4 UTRN ERCC6L2 GABARAP RPS6KA4 RCOR1 FIP1L1 ZC3H13 EXOC5 TUBB3 POLR3D MYH10 DOK7 SIRT7
SOAT1 TAF5L NOA1 PRMT1 KEAP1 LGSN MDH2 EPS15L1 SEC23B TBC1D2B C18orf32 FYCO1 NIBAN2 FARS2 NCAPH TRMT112 IKBKE KYAT3 YAE1 ACTL6A INPPL1 TRIM56 AP2M1 RPL23 STAT3
MYL6B ACTN1 PHF5A UBN1 IQSEC1 LDHB TBL1XR1 SMC3 SNRPG PCBP2 DNAJB1 SNRPA1 INTS13 CBL STK33 GTF3C5 UBE2N YEATS4 SLTM TRMT6 KRT75 SMARCA2 MRPS28 EEF1B2 CIRBP
NCAPG HEXA NR2C2 CPNE3 DHX16 LSM14A KRT27 HSPA7 PCGF1 DCD RAP2B LMNA NCAPD2 PSMA6 MOGS TRIM21 NSMAF RAB7A U2AF2 ATP5PD THOC6 ECT2 APOBEC3B PWP1 AP2B1
SPAG9 CPT1A DRG1 ZNF717 NPLOC4 HMGB2 RBBP4 AKAP8 WDR18 UTP14A G3BP2 PSMB4 CARD10 ACOT9 SRRT PAFAH1B3 LRPPRC MOV10 MED12L SLK NKRF ELAVL1 GNAI3 YWHAZ ACTC1
H2BC13 INTS1 YBX3 MYO1C DCTN1 KHDRBS1 ATP2A2 FAF1 RPL26L1 RUVBL2 PDCD11 MAP4 SCYL2 UBD DOK1 H1-3 MAP7D1 IRGQ SERPINB13 SET EPDR1 COPS6 ARG1 POLR3A XRN2
TEX10 H2BC26 LRRC47 POLR1C RIOK1 SPTAN1 NOP14 KTI12 RPS19BP1 CSTF1 RPL36A MRPL2 FLNC SMARCAD1 RBM17 TSG101 SNRNP40 PCGF2 TWF1 SUMO3 CDK4 SDHB ABCF3 PRKAA1 PUM3
HNRNPH2 DSP IRS4 GULP1 GPI ACTR1A EHMT1 APC2 IMP3 GATAD2A HAUS7 CYP2C8 RANGAP1 P3H1 PUM2 SF3B1 HADHA SMARCA4 PPID SRM GSTK1 PAXIP1 SHMT1 MARK3 PPIL4
RPS11 CUL1 SSBP1 FUBP1 MRPS27 DDX18 TOPAZ1 TGM3 ARFGEF2 WDR44 SMARCE1 EIF4B GATAD2B H2AJ EIF3B PIM1 FARP1 UNC80 ACOX1 EHHADH CCDC86 EXOSC6 NUFIP2 RPS14 KRT33B
VIM COPB1 RFC2 RAB6C XPNPEP3 DST TUBGCP4 EEF1A2 ZNF510 KIDINS220 UBC SMN2 ANP32B SRP72 CSTB NQO2 ABCD3 THUMPD1 NOLC1 NUP107 EXOC7 GMPS STMN1 LETM2 PRPF8
PABPC3 MRPL43 GEMIN4 GUF1 PTCD1 UBE2M RPS23 TNRC6B EP400 GOLGB1 COPG1 CNOT8 KIF11 VPS33B SLC1A3 HSP90AA2P PIP4K2A TRMT61A NEK1 RBM7 CACYBP H2AC14 RPS2 RFX5 NFIC
CHMP4B RFX1 F8 TANC2 MRPL23 MCF2L GART PEG10 MCM5 H2BC1 ZC3H4 PRPF19 SGPL1 CUL4B EIF4H RPLP0 TIMM13 DHX37 CDK9 LUC7L3 ZBTB7C MPHOSPH10 NBN HMGB3 GLA
CUL5 MEX3C BCL7C PDXK PCF11 MRPL12 THOC2 MRPL20 LENG8 MRPS9 YWHAB GANAB SEPTIN7 SMARCAL1 KIF27 MELK STK4 TTK UTP23 SRSF2 KRT85 SRP54 CMSS1 CKAP5 RBM26
MRPL40 GTF2I AGBL1 PSPC1 BRI3BP RPL4 BRWD1 MAPRE1 NIPBL EPB41L5 RAB5C PSMB5 VDAC2 NTPCR NMT1 IFI16 GLRX3 PRKAR1A TUFM LIMD1 PPP2R2B RPL10A MGME1 EIF2S3 SEC31A
CARM1 TP53BP1 PSMC4 DNAJC9 FAR1 NOP16 DSC1 BUD23 BRD2 S100A4 PIK3R3 GTPBP1 SLC1A5 TFRC BRIX1 PGAM4 COL8A1 MYO18A PTGES2 GYG1 CNOT12 CCT5 RCBTB1 RPS19 FTO
BMI1 ZC3HAV1L SMARCA5 KNL1 RPL5 EZH2 RARS2 ADAMTSL4 PLEC PGK1 TRIM25 AZI2 DGAT2L7P NME2 PDCD6 PURA EIF3M ACOT8 SRSF10 CNP RPN2 H2AC13 WDFY3 NUP93 CNOT7
HBG2 HIBCH PCM1 SURF4 CHEK1 NAP1L4 NACC1 ALDH2 ACTB HEBP1 TIAL1 SNRPD1 TUBB1 RBM15 RPL31 RBBP7 GPATCH4 PSMC5 SMU1 THBS1 POP4 DNM1L IPO7 BMP2K RC3H1
PPIG SF1 RPS4Y1 MCCC1 AURKA SREK1 PEG3 CAPNS1 PRDX6 ANXA4 CTNNA1 PSMD13 MRPS7 CTTN ATG3 POLR1G EXOC2 INTS12 KCNAB2 CMYA5 MRPS12 DCAF12L2 MAP4K4 TUBA4A TNIK
F7 APLF G3BP1 SERPINB4 IGSF8 DNAJC10 MAP3K11 SMC4 RAB1A PTCD3 SF3A1 AZGP1 LACTB VSIG8 MFN1 RPP30 PRKDC ANLN KRT13 DNAH2 ESYT1 DNM2 DBR1 FAM91A1 STRBP
SRSF9 DNMT1 PSMD11 TSR2 CKB KRT71 POP5 HNRNPF SCAF11 PES1 DDX55 P4HB NUDT16 DDX5 INTS3 H2BC18 SNRPB TPX2 NCOR2 ACTN4 RPS6KA3 HNRNPR TRAP1 TNK1 NIPSNAP2
H2BC7 FASN DUT NCCRP1 CHERP MRPS2 MRPL18 BUD31 CENPV SRSF4 YBEY LSM12 MAP3K14 RPS17 UBL5 NUP153 RAB3GAP2 CHCHD3 ANXA5 NR2F2 VPS51 PTK2B VDAC1 IQCB1 HPSE
CCT7 SF3A2 DHX9 EBNA1BP2 HS2ST1 RBM28 WDR77 ELP1 DDX42 CRYZ ISG20L2 LARP1 SCAP SCAF8 KRT78 BCLAF1 CHD7 SQSTM1 EIF6 RAB33B EIF4E CCT3 RFC4 PIGK SLC25A13
RASAL3 IGF2BP1 DDX41 SSUH2 NUP155 EFTUD2 PFN1 HBE1 TARDBP INTS8 HARS2 EIF3D DEPDC7 CDK2AP1 EXOSC2 H2BC14 IST1 KANSL1 RPL22 EIF3G ATG4B SRSF7 ALDOC TUBA3C RELA
NRG1 NAA15 RBMXL2 BTAF1 COPS5 EED VAPA PCMT1 ECH1 SUPT16H TUBGCP3 PSMC6 SNRPA COPB2 SRPRB VRK1 TUBB2A ZC3H14 RPL36 U2SURP PSMD9 FTSJ3 STBD1 SEPSECS NARS2
ACTR3 MTA3 MRPS18B UCK2 SNRPD3 GEMIN6 RFC5 FXR1 RAE1 DDX39B RPL23A PUF60 RPS25 EPN1 PLOD1 TMEM109 CDC27 PPP1CB AIMP1 RPA1 ARFIP1 PARN KRT8 CSDE1 SFXN1
ABHD10 SNX2 ARF5 LIMA1 KIF20B CBR3 DDX20 AFG2B EMG1 BZW1 CFL1 EGFR AURKB PFN2 SHOC2 S100A9 HNRNPDL KRT10 MRPS23 UPF1 SYMPK ITGA4 FBXL13 MARCKSL1 RPA3
CPSF4 H1-6 PBXIP1 CAMSAP3 TARS1 TEFM PRKCD POLRMT LRRC1 SAMHD1 RPL24 ZNF207 ANAPC2 KRT15 TRIP12 EWSR1 GDI2 UTP3 HSPA4 MRPL16 TOP1 GLO1 UMPS ATG16L1 LMNB1
NUP37 RCC1 GPC6 MAT2A EIF4A2 HNRNPD RAB11FIP5 MRPL21 PECR PRKAA2 ASAH1 FLNB AIMP2 MED12 BAG4 SSB AARS1 CORO1C HSPA4L SFPQ NUDT21 MPP2 AHDC1 YARS1 MYO6
MRPL49 STK24 MYO1B PDF GMDS SDCBP ARSB CC2D1A MCCC2 RC3H2 WDR36 EEFSEC PGAM1 ULK3 PPL PEF1 CDC23 PRDX1 RPL10L RBM4 ALDH18A1 PDHB CCT4 PNO1 MAP1B
PCBP1 RBM14 ATR SEPTIN9 PRPH KRT80 RPUSD2 TAF12 PLS3 PRKAG2 PSMB2 RPL13A RAVER1 GLYR1 RPS29 ROCK2 HDAC6 POLR2C MRPS14 MLEC CHCHD1 RBM10 ALDH9A1 RRS1 SRRM1
ATG4A TFG SRP19 DENND3 GEMIN2 NOC3L PHGDH MMP2 IRAK1 MED1 IFIT2 MRE11 EXOSC5 RPS8 QARS SRP14 LSM2 DSG1 RPS16 VPS33A TRMT1L YES1 PRRC2A PPP1CA TFB2M
ILF3 HNRNPA1 TUBGCP2 CAVIN1 MAD1L1 RPL38 PIK3R2 MCM7 TXNDC12 LARP1B MARK2 EEF1D PFKP MBNL1 TUBB2B LBR EIF2B2 EPS15 KCNAB1 SRPK2 MRPS18C NDUFA2 MRPS31 NFKB1 RBM4B
KPNA2 LSM7 MRPL13 DDOST GAPDH H2BC12 BOLA2 BUB1 NAXE PRPF4 CDC40 RPS6 ETV6 RPL30 CHLSN LLPH GM2A CSTA TAGLN2 GABARAPL2 WDR48 TXN MAP1LC3A PIP MAGED2
H2BC15 ACTA2 RBMX FMR1 PRH2 PLRG1 THEM6 PIK3CA KPNB1 CHCHD2P9 GTF3C2 CNN3 YBX2 RMDN1 TTC9C CSNK1A1 RCN1 XAB2 KRT82 CDSN FEN1 CTSA HELLS PKM XRCC5
ARHGAP21 POLR3E NUP214 MAPK8 C19orf53 TUBA1C PRKCSH CCDC124 LARP4 KRT2 MSN HEXIM2 TDRD5 HNRNPA3 WAPL RANBP2 KRT18 AMPD1 HMGN5 DHX36 CEP135 DLX4 CWC22 SNAP23 COPE
PSMD3 MARK1 NUCLEOLIN SMARCB1 RPS28 H2AC7 SPRR2E EIF4G1 FANCD2 ZCCHC3 CHAMP1 PACS1 HADHB SNU13 UBB PYCR3 HSPA1B USP10 CBS STOM EIF3C TOR1B STON2 HLF MYL4
MAGOHB RPL10 DTYMK RING1 PPFIA1 TUT4 EML4 TIA1 LLGL1 POLD1 EIF3A ELP4 FUBP3 POLD2 SCRIB MRPS22 KRT6B PCBP3 MAP2K7 PDLIM7 LTV1 MED4 AFG2A TRMT2A RPF2
KRT77 RPL19 YY1 GTF2B CCT2 EXOSC10 SUPT4H1 GSN DARS1 ENAH CAPZA1 CHD4 P4HA2 PDCD6IP NAPA CSNK2A2 SMARCC2 ALYREF IPO5 MACROH2A1 DACT1 FUS PRKRA H2BC17 EPB41L3
ZCCHC8 H2BC5 PSMC2 RALYL TAB1 DDX19A SUMO2 NOM1 SFXN2 DHX30 NQO1 LIN28B TFAM AGO3 RNF40 DOCK5 NAT10 ASCC2 BRD7 TP53 CNOT10 PHC2 SARS1 KCNH2 RPL18A
DARS2 DHRS2 TOE1 TLN1 RPS27L PATL1 TMED2 CSTF2 PSMB6 API5 CLP1 YWHAE DDRGK1 TADA2A LLGL2 DCTN2 NOP56 STAT5B USP24 CLU CSE1L HAT1 HSPE1 DNAJC7 NME1
PCID2 LGMN HSD17B8 HEXIM1 RPL36AL HNRNPCL1 DDX24 BEND5 BTF3 CDKN2AIP SMC2 KRT4 CD2AP DIMT1 S100A16 ABCE1 ANXA7 NPM1 MORF4L2 FOXK1 MRPL15 THOC1 S100A10 AGO1 TRIM28
STRAP EIF2S1 HNRNPH3 HSPA12A MAP1LC3B NUP88 TOMM34 HP1BP3 PSMD4 UBE2L3 DEK MPG EXOSC4 TSLIG2 ATIC LIN7C NONO RPL11 MICU2 ADAR BRD4 IK RCN2 MRPL58 CMAS
H2BC11 HNRNPM EIF5A RPL37A POLR2A LUC7L CANX ATP5ME ATP9A HTATSF1 HDAC2 PLK1 CALCOCO2 HNRNPUL2 SRI GSK3A HSPH1 SUGT1 MARK4 RPS27 LARP7 HMGA1 CYP4Z2P MYCBP2 SMARCD1
GNB3 GTPBP4 ANKRD30B RTCA HSPB1 UHRF1 ZMYM4 ARID1A EIF2B3 RPS10 H1-1 RPS21 VARS1 CSF2 BAZ1A WDR33 EIF3E LGALS1 OXSR1 PSMC3 ANAPC7 PKP3 DOCK7 CSNK1D GTF3C4
HNRNPUL1 ATP5F1B DECR1 KBTBD6 SRPRA FLG2 CTPS1 EIF5A2 MRPL38 SF3A3 PYCR2 METTL13 PRDX4 UCHL5 SARS2 ERCC6L RAD17 PPP1R12A CCAR1 PKN2 RBM8A PKN1 NCOA7 POLR1A NAP1L1
SF3B2 SLC25A4 RXRB EEF2 ZNF33A LIN7A RAB35 MAGEE2 DNAJA2 XPO6 HDLBP EXOC4 CDC5L NUP188 DNAH1 DDX39A PRKAR2A SLC25A1 MRPL19 SMCHD1 MICU1 SUMF2 POLE CCT6A PRKCA
EPRS1 HMGB1 CRKL NFIL3 MRPS26 PRPF38B GOLGA7 NOP2 SLC3A2 ZFP91 HPRT1 RACGAP1 CRYBG1 SETX BIRC2 CAPRIN1 INTS6 RPL6 MRPS17 RNF20 ILK DPF2 RBM15B TSR1 PYROXD1
CSNK1E SNRPC MYOF PDIA3 HSPA5 VCAM1 DICER1 NUAK1 EIF3L CHD8 H3-4 TRUB1 PPP2CA YTHDC1 GP1BB ATP1A2 NOC4L HSD17B10 THRAP3 TECR SRRM2 PGAM2 RPN1 UBE2NL EIF2S2
ERG RPL8 CDC73 COPG2 DDX50 GLB1 HNRNPLL RPS15A PPM1A NUP210 SLC16A1 TCP1 SRSF6 SMARCC1 PPIA GRPEL1 PCGF5 MET GAK RPLP1 PRMT5 PARP1 PPAN RPSA IFIT3
EEF1A1 KRT3 RPS6KA6 LARS1 MTHFD1 SEC61B MRPS34 USP9X MLH1 RFC3 SEC61A1 TNPO1 PCNA KIF2A NUDT1 CMBL PTPN11 SRSF11 ACLY POLR2H POGZ S100A11 PBRM1 TMED10 ATAD3B
PDCD10 LRRC40 EPS8L2 EMD SAP18 FKBP3 HRNR IGHM HBS1L MRPS11 LUC7L2 RPS3A RPS20 SRP9 PGAM5 MORF4L1 MRPL53 HDAC1 MAGOH IGHG2 RPL29 SEH1L VASP TRIM41 RAC2
GTF2E2 MRPS15 KHSRP NCOR1 ATP5F1A UBA5 HKDC1 UBL4A EIF4A3 PARP4 PTBP2 MRPL44 RRBP1 QPCT ANKFY1 SHMT2 GNA14 RO60 LIMS1 OGA PSTPIP2 TARS2 UBR1 ATP5MG SLC2A1
LRRC59 PIN1 C8orf33 EIF4A1 PSMD12 MAP2K4 NME4 PKP1 VCP SEC31B SIN3A ADD3 ORC3 PHF3 DIAPH3 ANK2 HNF4A DDX6 GNL3 LAD1 HNRNPK MACF1 COLGALT1 MYH9 ARF4
TMPO ME2 PPIE EIF3H LYAR SYNE1 PRP4K LYPLA2 POF1B TUBB4B MKI67 DKC1 MAGT1 PPIL1 RAB11B PCCA CALR SDAD1 RBM45 RNMT SSRP1 KRT7 DIAPH1 SEC24B CSNK2A1
RPS6KB2 TENM3 MBL2 TBC1D2 CSNK1A1L PNPLA6

Set: ILF2
interleukin enhancer binding factor 2. The protein encoded by this gene is a transcription factor required for T-cell expression of the interleukin 2 gene. It also binds RNA and is an essential component for encapsidation and protein priming of hepatitis B viral polymerase. The encoded 45 kDa protein (NF45, ILF2) forms a complex with the 90 kDa interleukin enhancer-binding factor 3 (NF90, ILF3), and this complex has been shown to affect the redistribution of nuclear mRNA to the cytoplasm, to repair DNA breaks by nonhomologous end joining, and to negatively regulate the microRNA processing pathway. Knockdown of NF45 or NF90 protein retards cell growth, possibly by inhibition of mRNA stabilization. Alternative splicing results in multiple transcript variants. Related pseudogenes have been found on chromosomes 3 and 14. [provided by RefSeq, Dec 2014] (NCBI Entrez Gene Database, 3608)
Link: http://www.ncbi.nlm.nih.gov/gene/3608
